Pathway: Bicarbonate transporters
Species: Rattus norvegicus
Database: Reactome, Enrichment Map gene sets
Identifier: 10185523
Note: members projected from human orthologs

Genes (10):
- Ahcyl2 (adenosylhomocysteinase-like 2)
- Slc4a1 (solute carrier family 4 member 1 (Diego blood group))
- Slc4a10 (solute carrier family 4 member 10)
- Slc4a2 (solute carrier family 4 member 2)
- Slc4a3 (solute carrier family 4 member 3)
- Slc4a4 (solute carrier family 4 member 4)
- Slc4a5 (solute carrier family 4 member 5)
- Slc4a7 (solute carrier family 4 member 7)
- Slc4a8 (solute carrier family 4 member 8)
- Slc4a9 (solute carrier family 4 member 9)
